# ZNF266 (zinc finger protein 266)

Organism: Homo sapiens
Source: ChEA3 tissue library, urinary
Content: genes co-expressed with the factor in samples of this tissue

Co-expressed genes (300):
CCNL2 NPIPA1 ZNF558 TTLL3 ZNF439 FNBP4 LUC7L MZF1 TMEM198B ZNF559 GABBR1 AHSA2P CEP95 SLC35E2B PABPC1L ATAT1 WDR27 TRIM45 NPIPB5 RBM6 ZNF121 PARP6 ZNF440 GSDMB GOLGA6L9
RP11-347C12.1 ZNF561 PCGF3 JMJD7-PLA2G4B AGO4 NAIP ZNF562 TARBP1 PLA2G4B ZNF83 ZNF814 UBAP1L AC004893.10 POGZ ZNF248 OGT HERC2P9 RP11-848G14.5 VN1R1 ZNF276 ZNF776 RBM5 LRRC37A2 CDRT4 RP11-124L9.2
NPIPB4 CDK5RAP3 EVL LMBR1L PI4KAP2 ZNF528 MAK GOLGA8A SFSWAP CHD7 CCT6A3P ZNF135 SETD5 ZNF211 LUC7L3 TSHZ2 DMTF1 ADNP KLC1 NKTR ZKSCAN1 INTS6L ZNF662 REL SUGP2
RP11-974F13.5 TNFRSF25 ZNF700 AP1G2 ZNF320 USP49 NFATC2IP MATCAP1 ZNF544 RSRP1 ZNF84 PLEKHG2 WASH2P BPTF IPO5P1 SYNGAP1 WASH5P CAPRIN2 SMG1 ZMYM2 ANKMY1 WDR59 ZNF846 ZNF587 LENG8
NAPB ARID1B CHD6 ACIN1 NPEPPS SIDT1 ZNF577 KCNAB3 CHD2 AC138969.4 ACP6 ZNF224 ZNF780B ZNF551 ANKRD10 ZNF33A ARID2 RP11-1212A22.4 ZNF426 OGA CYTH2 FNTA HOXB3 IQCN REV1
ZNF207 PHYKPL PNISR ZNF548 AC009060.1 NF1 L3MBTL1 CACNB3 RP11-124L9.1 RRP7BP STAT2 ZACN SPG11 PLXNA3 CTC-479C5.12 RP11-567O18.1 CCDC57 EGFL8 INTS3 N4BP2L1 NDUFA9P1 KANSL1 PLEKHH1 GGA1 PAN3
ZNF37BP ZNF514 LCAT STAG3L2 NR2C2 POLR2J2 PGAP1 GPR173 MAU2 B4GALNT4 TBX3 GS1-124K5.10 RPL32P3 ZNF671 MSI2 MARK3 AP000347.2 ZNF433 PPP2R3B KIAA0753 SEC31B THADA PACS2 SRSF6 SCAF11
ZFP14 FHIP2B TTC17 NSUN5P1 MAML3 ZNF321P ZNF767P HP1BP3 SREK1 MLLT6 ZNF493 USP42 ZNF559-ZNF177 ATG14 NSD3 CLK3 ABI2 ZNF160 SPDYE10 GTF2I AGER ZNF587B PSMD10P1 RP11-1023L17.2 ZNF586
CTD-2583A14.11 PILRB DCAF5 CHRNA7 DDX18P5 LPAR2 MAVS AC074141.3 ZNF785 GOLGA2P7 SIN3B RP11-468E2.4 RBM25 RBBP6 UBN2 GTF2IRD2B CEACAM19 RSKR ZNF292 HSP90AB4P ZNF43 RP11-231C14.4 BRAF TIGD1 RP11-147L13.7
BAZ2B EP400P1 POU2F1 TRA2A ACAP3 SPDYE16 FAM219B SPDYE8 RP11-437B10.1 ARHGEF11 ZNF552 ZNF655 GOLGA8B GTF2IRD1 RP11-2H8.4 ATF7IP2 SUPT7L CRLF3 ZNF264 PLCE1 MARCHF6 SLX4IP OMG WASH6P NUCLEOLINP1
CYP27C1 RNF213 ARL17B SENP5 EFS SETDB1 NARF PLEKHG1 PCF11 HOXD10 NPIPB3 IP6K2 CFAP44 RAB11FIP1P1 TSC1 KRR1P1 NUTM2G UNC5B ARFGEF3 ANKRD13D RP11-995C19.2 ZFC3H1 EEF1A1P3 RP11-206L10.2 RGS12
VPS13B MBTD1 CTD-2566J3.2 TNK2 PIGG RP11-798G7.4 POU5F2 NXF1 NPHP3 FBN3 USP34 TET2 CCNT2 SYNRG RP11-2C24.9 RP1-315G1.1 TUT4 ZNF621 ZNF875 ANAPC4 PRRT2 IKBKB CRIPTOP5 TBC1D3L ZNF606
